# Fibrodysplasia ossificans progressiva

Organism: Homo sapiens
Source: Enrichr library Rare Diseases AutoRIF ARCHS4 Predictions
Set type: genes associated with a disease
Resource: https://amp.pharm.mssm.edu/geneshot/

Genes (200):
ABCC1, ABCD1, ACTN1, ACTN4, ADAM9, ADGRA2, AKT1, AKT1S1, ANKRD52, ANO6, ANXA11, ANXA6, APH1A, APLP2, ARAP1, ARHGAP31, ARHGEF11, ARHGEF2, BCL3, CAPN2, CAPNS1, CAPZB, CAVIN1, CD151, CD81,
CDC42BPB, CEBPB, CENPB, CHMP4B, CHPF2, CKAP4, CLIC4, CLPTM1, COL5A1, COL6A1, CRIM1, CRTAP, CTDSP1, CTDSP2, CTSA, CYFIP1, DDR2, DENND5A, DNASE1L1, DNM2, ECE1, EFEMP2, EHBP1L1, EHD1, EHD2,
ELF4, ENG, EPAS1, ERF, EXT1, FAM120A, FKBP10, FLII, FLNA, FN1, FNDC3B, FOSL2, FSTL1, FURIN, GAA, GANAB, GAS6, GNAI2, GNS, GRINA, GRN, H6PD, HDLBP, HEG1, HTRA1,
IGF2R, IL13RA1, INF2, INPPL1, ISY1-RAB43, ITGB1, ITGB5, JCAD, KCTD12, KHNYN, KIF13A, KIF1C, KIRREL1, LAMB1, LAMB2, LAMC1, LAMP1, LASP1, LMNA, LOXL2, LRP1, LRP10, LTBP2, MAPKAPK2, MGAT1,
MGAT4B, MICAL2, MINK1, MMP14, MOGS, MRC2, MVP, MXRA8, MYH9, MYO1C, MYO9B, MYOF, NAGLU, NCOR2, NDST1, NEK7, NFE2L1, NIBAN2, NID1, NOTCH2, NUCB1, OGFR, P4HB, PACSIN2, PALM2AKAP2,
PDLIM7, PHC2, PICALM, PIEZO1, PLEKHM2, PLOD1, PLXNB2, PLXND1, PNPLA6, PPARD, PPP1R12C, PRKACA, PVR, PXDC1, PXN, RAB11FIP5, RAB35, RAB5C, RAPGEF1, RCN3, RRAS, RRBP1, RXRA, SBNO2, SCAF1,
SDF4, SEC61A1, SELENON, SEPTIN9, SERPINH1, SH3BP5L, SH3PXD2A, SIRPA, SKI, SLC12A4, SLC16A3, SLC38A10, SLC39A13, SLC39A7, SLC4A2, SNX18, SNX33, SNX9, SPSB1, SUPT6H, SURF4, SZRD1, TAOK2, TBC1D2B, TBC1D9B,
TFE3, TGFBR2, TGOLN2, TIMP2, TLN1, TMBIM1, TMEM127, TMEM63B, TNFRSF1A, TNIP1, TNS3, TPM4, TRAM2, TRIM25, TRIP10, TRIP12, TSPAN4, UPF1, VASP, WDR1, WDR81, ZC3H7B, ZDHHC5, ZNF865, ZYX
